# Penile Neoplasms

Organism: Homo sapiens
Source: Comparative Toxicogenomics Database

Marker or mechanism genes (4):
- KRAS (KRas proto-oncogene, GTPase): PMID 18355852
- PIK3CA (phosphatidylinositol-4,5-bisphosphate 3-kinase catalytic subunit alpha): PMID 18355852
- TP53 (tumor protein p53): PMID 9626339
- HRAS (HRas proto-oncogene, GTPase): PMID 18355852

Identifier: MESH:D010412
